# gigyf2

Organism: Homo sapiens
Source: Harmonizome dataset GeneRIF Biological Term Annotations
Set type: biological term
Association: gene-biological term associations from literature-supported statements describing functions of genes
Measurement: association by literature curation

GRB10 interacting GYF protein 2. This gene contains CAG trinucleotide repeats and encodes a protein containing several stretches of polyglutamine residues. The encoded protein may be involved in the regulation of tyrosine kinase receptor signaling. This gene is located in a chromosomal region that was genetically linked to Parkinson disease type 11, and mutations in this gene were thought to be causative for this disease. However, more recent studies in different populations have been unable to replicate this association. Alternative splicing results in multiple transcript variants. [provided by RefSeq, May 2013] (NCBI Entrez Gene Database, 26058)

Genes (7):
ATP13A2, EIF4E2, GIGYF2, HTRA2, LRRK2, SNCA, UCHL1
